Compound: primaquine
Species: Homo sapiens
Database: DrugCentral

Targets (11):
- CYP1A2 (cytochrome P450 family 1 subfamily A member 2): pIC50 6.739; enzyme
- NQO2 (N-ribosyldihydronicotinamide:quinone dehydrogenase 2): pIC50 5.12; enzyme
- SHMT2 (serine hydroxymethyltransferase 2): pIC50 6.36; enzyme
- G6PD (glucose-6-phosphate dehydrogenase): enzyme
- HSP90AA1 (heat shock protein 90 alpha family class A member 1): pIC50 8.222; cytosolic other
- HBA1 (hemoglobin subunit alpha 1): secreted
- AHR (aryl hydrocarbon receptor): pIC50 5.328; transcription factor
- MAOA (monoamine oxidase A): pIC50 4.12; enzyme
- KCNH2 (potassium voltage-gated channel subfamily H member 2): pIC50 4.668; ion channel
- MAOB (monoamine oxidase B): pIC50 4.02; enzyme
- SLC6A4 (solute carrier family 6 member 4): pKi 8.075; transporter
